microRNA: mmu-miR-1198-3p
Species: Mus musculus
Database: DIANA-TarBase v9

Targets supported by HITS-CLIP (9):
- Atxn3 (ataxin 3)
- Dr1 (down-regulator of transcription 1)
- Eif3c (eukaryotic translation initiation factor 3, subunit C)
- Gigyf1 (GRB10 interacting GYF protein 1)
- Pip5k1a (phosphatidylinositol-4-phosphate 5-kinase, type 1 alpha)
- Plec (plectin)
- Slc38a2 (solute carrier family 38, member 2)
- Trim23 (tripartite motif-containing 23)
- Trim25 (tripartite motif-containing 25)
